KLF6 (KLF transcription factor 6)
Homo sapiens, ChEA3 tissue library, all tissues

Content: genes co-expressed with the factor in samples of this tissue

Co-expressed genes (300):
PPP1R15A, DUSP1, FOS, TSC22D3, NFKBIA, CD69, CXCR4, ZFP36, TNFAIP3, CSRNP1, PTGER4, NFKBIZ, FOSB, C16orf54, AMFR, BTG1, RGS1, JUND, MCL1, HPGDS, RNF168, HCG4P11, JUNB, PER1, KLF2,
STK17B, DUSP10, TRAT1, ELF1, ACTBP6, MYADM, RHOH, KLRB1, TAPBPL, EIF1, IL7R, KLF4, SRSF5, PARVG, CLK1, LPAR5, TRIB1, BTG2, IER2, JUN, TAGAP, ANXA1, SCML4, IKZF5, ATF3,
PIK3IP1, CHMP1B, IL10RA, RGCC, XXBAC-BPG248L24.12, RASAL3, CYTIP, STING1, RASSF1, TESPA1, CWC25, CCR2, ERN1, RPS14P8, IRF1, FOSL2, UBA7, DEF6, RELT, CD200R1, ARID5A, CD53, DAZAP2, DGKA, RP11-217O12.1,
RPL39P5, SERTAD2, TMC8, CENPCP1, GLIPR1, TNFRSF25, ZFP36L1, ADGRE5, SASH3, SLC22A13, YPEL5, DENND1C, TBC1D10C, LY9, HSH2D, IL18R1, ACAP1, SP100, TNFAIP8, TSPAN32, HCLS1, IRAK3, LAPTM5, RSRP1, MYLIP,
IL17RB, RIN3, ICOS, AC000367.1, PRSS30P, PTPRC, IL18RAP, AC241585.1, PNRC1, CXorf65, NCOA7, C1orf56, FMNL1, PTPRE, CCR6, CAT, P2RX7, CASP8, RASGRP2, LRRFIP1, RASGEF1B, PLEKHM1P1, ARHGDIB, RCSD1, ARHGAP15,
JAK3, PLCB2, ZFP36L2, RP3-499B10.3, RP11-705C15.2, MEF2D, RASSF5, HLA-E, GPR183, DOCK2, CDC14A, ARHGAP45, B2M, IKZF1, ZAP70, CKLF, PHF11, CRYBG1, CYTH1, ZC3H12A, GADD45B, ARHGAP4, MAP3K8, LIMD2, RUNX1,
P2RY8, STX11, GIMAP2, RNF166, TRIM22, PTPN6, NLRC5, CD28, IRF9, NLRP3, TXNIP, PDE4B, CMTM1, SUSD6, NXF1, NR4A1, CDC42SE2, FXYD5, ARHGAP30, CMTM6, ARHGEF1, ATXN7, OTUD1, MYD88, PLK3,
CDC42SE1, RNF125, NCKAP1L, GMFG, PARP8, RUNX2, ICAM3, CTD-2022H16.3, ITPRIP, AP1G2, LAIR1, CLEC2B, TIPARP, CSGALNACT1, AHR, LCP1, IFI16, AKAP13, FES, ITSN2, LCP2, GPCPD1, RP11-488L18.4, EVI2A, PIK3CD,
INPP5D, PBXIP1, HLA-DMA, PTGER2, CYTH4, CD74, IL16, NR4A2, CCDC88B, TRIM38, NBPF19, ADCY7, PLA2G6, HECA, RIPK2, ARHGAP25, PLEK, NR3C1, MBNL1, KDM2A, PRAM1, PIM2, MDM4, MS4A4E, MAP3K5,
LST1, CD37, DPEP2, KDM6B, DOCK8, IL4R, ETV6, SELL, LAT2, TRAF3IP3, CH507-42P11.8, MPZL3, ARHGAP9, SLFN5, ETS2, PTGDR, DDX5, GSTK1, EVI2B, NFIL3, SH3TC1, CD84, WHAMM, TREM1, MYO1G,
ANKRD44, PTPN22, GIMAP1, TRADD, ARHGAP27, RP11-437B10.1, NLRP1, WIPF1, SYNE3, TRDC, PTPRCAP, CYLD, RP4-765C7.2, EMB, ELF4, GVINP1, IL2RB, SP110, RP11-494K3.2, LAX1, GSAP, MAP3K1, CTSW, AKNA, LPXN,
PSD4, BTN3A1, SENP3-EIF4A1, LDHAP3, NLRC3, ARHGEF6, EPC1, CD247, AC107982.4, MOB3A, ISG20, STAT6, ANXA2R, RP11-599B13.6, PELI1, ARL4A, TLE3, RGL4, SNX20, RP2, TMC6, LSP1, CGAS, MLKL, FAM107B
